positive regulation of developmental growth
Bos taurus, Gene Ontology annotations

Any process that activates, maintains or increases the rate of developmental growth.

Identifier: GO:0048639
Synonyms: up regulation of developmental growth; up-regulation of developmental growth; upregulation of developmental growth
Parent terms: is a positive regulation of growth; is a regulation of developmental growth; is a positive regulation of developmental process
Regulates: positively regulates developmental growth
Child terms with annotated genes: positive regulation of multicellular organism growth (7); positive regulation of skeletal muscle tissue regeneration (4); positive regulation of axon extension (13); positive regulation of organ growth (12); positive regulation of skeletal muscle tissue growth (2); positive regulation of collateral sprouting (2); positive regulation of chondrocyte hypertrophy (1); positive regulation of dendrite extension (7); positive regulation of antral ovarian follicle growth (1)
Aspect: biological process
Evidence codes: IEA electronic annotation

Genes annotated directly (2):
- AGR2 (anterior gradient 2, protein disulphide isomerase family member): involved in, IEA
- LEP (leptin): involved in, IEA

Further genes annotated to more specific terms (47):
- ACTN3 (actinin alpha 3)
- BMP10 (bone morphogenetic protein 10)
- BMPR2 (bone morphogenetic protein receptor type 2)
- CAPN3 (calpain 3)
- CDH2 (cadherin 2)
- CPNE9 (copine family member 9)
- DLL1 (delta like canonical Notch ligand 1)
- DSCAM (DS cell adhesion molecule)
- EDN1 (endothelin 1)
- EFNA5 (ephrin A5)
- FGF2 (fibroblast growth factor 2)
- GHR (growth hormone receptor)
- GHRHR (growth hormone releasing hormone receptor)
- IGF1 (insulin like growth factor 1)
- ISLR (immunoglobulin superfamily containing leucine rich repeat)
- ISLR2 (immunoglobulin superfamily containing leucine rich repeat 2)
- ITSN2 (intersectin 2)
- JUP (junction plakoglobin)
- MAP3K13 (mitogen-activated protein kinase kinase kinase 13)
- MEF2C (myocyte enhancer factor 2C)
- MEGF8 (multiple EGF like domains 8)
- MUL1 (mitochondrial E3 ubiquitin protein ligase 1)
- MYOD1 (myogenic differentiation 1)
- NEDD4L (NEDD4 like E3 ubiquitin protein ligase)
- NOTCH1 (notch receptor 1)
- PLS1 (plastin 1)
- POU4F2 (POU class 4 homeobox 2)
- PPARD (peroxisome proliferator activated receptor delta)
- PPIB (peptidylprolyl isomerase B)
- PROX1 (prospero homeobox 1)
- RIMS1 (regulating synaptic membrane exocytosis 1)
- SEMA4D (semaphorin 4D)
- SEMA7A (semaphorin 7A)
- SMAD7 (SMAD family member 7)
- SMO (smoothened, frizzled class receptor)
- STAT5A (signal transducer and activator of transcription 5A)
- STAT5B (signal transducer and activator of transcription 5B)
- SYT3 (synaptotagmin 3)
- TBX2 (T-box transcription factor 2)
- TBX20 (T-box transcription factor 20)
- TWF2 (twinfilin actin binding protein 2)
- UNC13A (unc-13 homolog A)
- VIM (vimentin)
- YAP1 (Yes1 associated transcriptional regulator)
- ZFPM2 (zinc finger protein, FOG family member 2)
- ZFYVE27 (zinc finger FYVE-type containing 27)
- ZP3 (zona pellucida glycoprotein 3)
